# Impaired oropharyngeal swallow response

Organism: Homo sapiens
Source: Human Phenotype Ontology gene annotations

Delay or absence of the swallow response, reflexes triggered by the contact the food bolus makes with the anterior faucial pillars.

Genes with this phenotype in their diseases (16):
- ABCD3 (ATP binding cassette subfamily D member 3): Oculopharyngodistal myopathy (ORPHA:98897, frequent)
- BRAF (B-Raf proto-oncogene, serine/threonine kinase): Noonan syndrome 7 (OMIM:613706, 4/5)
- GIPC1 (GIPC PDZ domain containing family member 1): Oculopharyngodistal myopathy (ORPHA:98897, frequent)
- LRP12 (LDL receptor related protein 12): Oculopharyngodistal myopathy (ORPHA:98897, frequent)
- NGLY1 (N-glycanase 1): congenital disorder of deglycosylation 1 (OMIM:615273, 11/11); Alacrimia-choreoathetosis-liver dysfunction syndrome (ORPHA:404454, occasional)
- NOTCH2NLC (notch 2 N-terminal like C): Oculopharyngodistal myopathy (ORPHA:98897, frequent)
- NUTM2B-AS1 (NUTM2B antisense RNA 1): Oculopharyngodistal myopathy (ORPHA:98897, frequent)
- PLAA (phospholipase A2 activating protein): PLAA-associated neurodevelopmental disorder (ORPHA:521426, frequent)
- PMP22 (peripheral myelin protein 22): Acute inflammatory demyelinating polyradiculoneuropathy (ORPHA:98916, frequent)
- RILPL1 (Rab interacting lysosomal protein like 1): Oculopharyngodistal myopathy (ORPHA:98897, frequent)
- SEPSECS (Sep (O-phosphoserine) tRNA:Sec (selenocysteine) tRNA synthase): Pontocerebellar hypoplasia type 2 (ORPHA:2524, very frequent)
- TAF1 (TATA-box binding protein associated factor 1): X-linked dystonia-parkinsonism (ORPHA:53351, occasional)
- TSEN15 (tRNA splicing endonuclease subunit 15): Pontocerebellar hypoplasia type 2 (ORPHA:2524, very frequent)
- TSEN2 (tRNA splicing endonuclease subunit 2): Pontocerebellar hypoplasia type 2 (ORPHA:2524, very frequent)
- TSEN34 (tRNA splicing endonuclease subunit 34): Pontocerebellar hypoplasia type 2 (ORPHA:2524, very frequent)
- TSEN54 (tRNA splicing endonuclease subunit 54): Pontocerebellar hypoplasia type 2 (ORPHA:2524, very frequent)

Identifier: HP:0031162
Parent terms: is a Dysphagia
